tnnt2
Homo sapiens, Harmonizome dataset GeneRIF Biological Term Annotations

troponin T type 2 (cardiac). The protein encoded by this gene is the tropomyosin-binding subunit of the troponin complex, which is located on the thin filament of striated muscles and regulates muscle contraction in response to alterations in intracellular calcium ion concentration. Mutations in this gene have been associated with familial hypertrophic cardiomyopathy as well as with dilated cardiomyopathy. Transcripts for this gene undergo alternative splicing that results in many tissue-specific isoforms, however, the full-length nature of some of these variants has not yet been determined. [provided by RefSeq, Jul 2008] (NCBI Entrez Gene Database, 7139)

Set type: biological term
Association: gene-biological term associations from literature-supported statements describing functions of genes
Measurement: association by literature curation

Genes (11):
- ACTC1 (actin alpha cardiac muscle 1)
- BAG1 (BAG cochaperone 1)
- MMP2 (matrix metallopeptidase 2)
- MMP7 (matrix metallopeptidase 7)
- MYBPC3 (myosin binding protein C3)
- MYH7 (myosin heavy chain 7)
- PIGF (phosphatidylinositol glycan anchor biosynthesis class F)
- TNNI2 (troponin I2, fast skeletal type)
- TNNI3 (troponin I3, cardiac type)
- TNNT2 (troponin T2, cardiac type)
- TPM1 (tropomyosin 1)
